Disease: Kleefstra syndrome 2
Species: Homo sapiens
Database: Alliance of Genome Resources disease annotations
Description: A Kleefstra syndrome that is characterized by delayed psychomotor development, variable intellectual disability, and mild dysmorphic features and has material basis in heterozygous mutation in the KMT2C gene on chromosome 7q36.
Identifier: DOID:0080598
Synonyms: KLEFS2; KMT2C-RELATED CONDITION; KMT2C-RELATED DISORDERS; KMT2C-RELATED NDD
Parent terms: is a autosomal dominant disease; is a Kleefstra syndrome; is a Musculoskeletal Abnormalities
Evidence codes: IAGP association of genotype and phenotype; IEA electronic annotation

Associated genes (2):
- KMT2C (lysine methyltransferase 2C): implicated, IAGP
- KMT2D (lysine methyltransferase 2D): implicated via orthology, IEA based on trr (Dme)
